# negative regulation of osteoclast development (GO:2001205)

Organism: Mus musculus
Source: miEAA, GO Annotations indirect mature

microRNAs (9):
mmu-miR-223-3p, mmu-miR-29a-3p, mmu-miR-136-5p, mmu-miR-124-3p, mmu-miR-29b-3p, mmu-miR-27a-3p, mmu-miR-25-3p, mmu-miR-182-5p, mmu-miR-324-3p
